# BL2759 (MED17)

Organism: Homo sapiens
Source: Harmonizome dataset NURSA Protein Complexes
Set type: protein complex
Association: protein-protein complex associations by identification of protein in complex recovered using IP-MS
Measurement: protein complex by immuno-precipitation followed by mass spectrometry

Genes (134):
DSP TUBB6 ELMO2 CDK9 POLR1C DSG1 TUBB7P DDX3X TUBB4B RAVER1 HNRNPM CAPZB NXF1 WASHC4 MED8 CHD8 DOCK5 CLASP1 HNRNPK ELOA RFC3 MED17 CCPG1 WASHC1 CAPZA2
NCKAP5L TOP2B PCBP1 DDX17 PCBP2 RUVBL2 FIP1L1 POLR1G WASHC5 FKBP15 DNM2 NOP56 NUMA1 SEC31A HEXIM1 MED27 ACTL6A CCT2 KDM3B WASHC3 DDX52 TUBB2A TUBA3E HNRNPH1 EEF1A1
TUBB ADORA2B BTNL8 UBTF TOPBP1 HSPA1B GIT1 NAT10 MTA2 HSPA5 RFC1 POLR1E RBM14 LARP7 BLM HNRNPU DDB1 RFC4 RACGAP1 TOP3A POLR1A TOP3B PUF60 MKI67 DLAT
EIF4A3 PTBP1 TCOF1 DIDO1 DKC1 GOLGA1 ARHGEF6 WASHC2A LAS1L RIF1 NPM1 PCBP3 CPSF1 TUBA1C ACTG2 SYMPK DDX3Y GTF2I TOP1 MATR3 RPA2 POLDIP3 HSPA1L CCT6A HSPA6
ARHGEF7 CPSF3 ACTG1 UBA52 TOP2A DNAJC9 GATAD2B HCFC1 RPRD2 CAPZA1 SEC13 WASHC2C RMI1 PARP1 PDCD10 HSPA2 DDIT4 C4B ELMO3 DCD U2AF1 KIF23 WDR36 SEPTIN9 LMNA
HSP90AB1 RBM15 PHF8 CCT7 POLR1B NOLC1 HSPA8 CCNT1 ZNF512B
